Proto-oncogene Mas (MAS)
Therapeutic Target Database, clinical trial target

Gene: MAS1
Synonyms: MGRA; MAS1 proto-oncogene, G protein-coupled receptor
Class: GPCR rhodopsin
Function: Acts specifically as a functional antagonist of AGTR1 (angiotensin-2 type 1 receptor), although it up-regulates AGTR1 receptor levels. Positive regulation of AGTR1 levels occurs through activation of the G-proteins GNA11 and GNAQ, and stimulation of the protein kinase C signaling cascade. The antagonist effect on AGTR1 function is probably due to AGTR1 being physically altered by MAS1. Receptor for angiotensin 1-7.

Drugs by highest clinical status
Phase 3: DSC-127 (agonist); Angiotensin-(1-7) (agonist)
Investigative: AVE 0991 (agonist); AR234960 (agonist); AR244555 (antagonist)
